MIGA1 (Homo sapiens): relations recorded in curated interaction databases

MIGA1 interacts with AKAP1 (BioGRID) [PMID 34079125]; APLNR (BioGRID) [PMID 33961781]; APOBEC3D (BioGRID) [PMID 33961781]; ARX (IntAct/BioGRID) [PMID 26496610]; BTNL9 (BioGRID) [PMID 33961781]; CD70 (IntAct/BioGRID) [PMID 28514442, 33961781]; CHRM4 (BioGRID) [PMID 33961781]; CLEC2B (BioGRID) [PMID 33961781]; COMTD1 (IntAct/BioGRID) [PMID 26186194, 28514442, 33961781]; DYNLL1 (BioGRID) [PMID 33961781]; DYNLL2 (BioGRID) [PMID 33961781]; DYRK1A (IntAct) [PMID 35914814]; EFNB1 (BioGRID) [PMID 33961781]; ELAVL1 (BioGRID) [PMID 19322201]; EPHA1 (IntAct/BioGRID) [PMID 28514442, 33961781]; ERP44 (IntAct/BioGRID) [PMID 28514442, 33961781]; EXD2 (BioGRID) [PMID 32877691]; FIS1 (BioGRID) [PMID 32877691]; FKBP8 (BioGRID) [PMID 32877691]; FZD10 (BioGRID) [PMID 33961781]; GPR17 (BioGRID) [PMID 33961781]; GYPA (BioGRID) [PMID 33961781]; HCST (BioGRID) [PMID 33961781]; HSCB (IntAct/BioGRID) [PMID 28380382]; MAGEA9 (BioGRID) [PMID 33961781].
MIGA1 interacts with MAGEA9B (BioGRID) [PMID 33961781]; MARCHF5 (BioGRID) [PMID 32877691, 34964862]; MAVS (BioGRID) [PMID 32877691]; MIGA2 (IntAct) [PMID 26711011]; MTCH1 (BioGRID) [PMID 32877691]; MTCH2 (BioGRID) [PMID 32877691]; MTX2 (BioGRID) [PMID 32877691]; NCR3LG1 (IntAct/BioGRID) [PMID 28514442, 33961781]; OCIAD1 (BioGRID) [PMID 32877691]; OPA1 (BioGRID) [PMID 32877691]; P2RX5 (BioGRID) [PMID 33961781]; PACC1 (IntAct/BioGRID) [PMID 28514442, 33961781]; PNKD (IntAct/BioGRID) [PMID 26186194, 28514442]; PTGER3 (IntAct/BioGRID) [PMID 26186194, 28514442, 33961781]; RAB7A (BioGRID) [PMID 34432599]; RAC2 (BioGRID) [PMID 31871319]; RHOT2 (BioGRID) [PMID 32877691]; SIGLECL1 (IntAct/BioGRID) [PMID 28514442, 33961781]; SLC25A46 (BioGRID) [PMID 32877691]; TMEM126A (BioGRID) [PMID 33961781]; TOMM20 (IntAct/BioGRID) [PMID 29568061]; TOMM22 (IntAct/BioGRID) [PMID 29568061]; VIRMA (BioGRID) [PMID 29507755]; ZAR1L (BioGRID) [PMID 33961781]; ZNF555 (IntAct/BioGRID) [PMID 28514442, 33961781].